Phenotype: protein/peptide distribution: normal
Species: Nakaseomyces glabratus CBS 138
Database: Candida Genome Database phenotype annotations
Description: The location(s) where the specified protein is found within the cell.

Genes whose perturbation gives this phenotype (1):
- GEM1 (ERMES complex Ca(2+)-binding regulatory GTPase GEM1): reduction of function, haploid, classical genetics, mutant protein shows normal colocalization with Mdm34p PMID:36836353
